Gene list: PMC2566006__F2a
Species: Homo sapiens
Database: Harmonizome dataset PFOCR Pathway Figure Associations 2024
Description: A Defect in Menadione Biosynthesis Induces Global Changes in Gene Expression in Staphylococcus aureus . (Pathway Figure Optical Character Recognition, )
Study: PMC2566006
Link: https://pfocr.wikipathways.org/figures/PMC2566006__F2a.html
Set type: pathway
Association: protein-pathway associations extracted from figures in published literature
Measurement: association by literature curation

Genes (12):
- CDA (cytidine deaminase)
- PAM (peptidylglycine alpha-amidating monooxygenase)
- SDHC (succinate dehydrogenase complex subunit C)
- GALM (galactose mutarotase)
- SDHB (succinate dehydrogenase complex iron sulfur subunit B)
- ADA (adenosine deaminase)
- SUCO (SUN domain containing ossification factor)
- SDHA (succinate dehydrogenase complex flavoprotein subunit A)
- TKT (transketolase)
- PDC (phosducin)
- GLA (galactosidase alpha)
- GAPT (GRB2 binding adaptor protein, transmembrane)
